# negative regulation of intrinsic apoptotic signaling pathway in response to DNA damage (GO:1902230)

Organism: Homo sapiens
Source: miEAA, GO Annotations indirect mature

microRNAs (339):
hsa-miR-6721-5p, hsa-miR-324-3p, hsa-miR-27b-3p, hsa-miR-6765-5p, hsa-let-7g-3p, hsa-miR-1909-3p, hsa-miR-4710, hsa-miR-5008-5p, hsa-miR-6832-3p, hsa-miR-126-3p, hsa-miR-518c-5p, hsa-miR-615-3p, hsa-miR-5197-3p, hsa-miR-3671, hsa-miR-17-5p, hsa-miR-424-5p, hsa-miR-149-5p, hsa-miR-505-5p, hsa-miR-31-5p, hsa-miR-6848-5p, hsa-miR-4776-5p, hsa-miR-4488, hsa-miR-3116, hsa-miR-1-3p, hsa-miR-8485,
hsa-miR-6797-5p, hsa-let-7c-5p, hsa-miR-7110-3p, hsa-miR-331-3p, hsa-miR-98-5p, hsa-miR-198, hsa-miR-155-5p, hsa-miR-361-3p, hsa-miR-30b-5p, hsa-miR-100-5p, hsa-miR-4257, hsa-miR-4749-3p, hsa-miR-6735-5p, hsa-miR-6755-5p, hsa-miR-3689a-3p, hsa-miR-616-5p, hsa-miR-146a-5p, hsa-miR-1245b-5p, hsa-miR-448, hsa-miR-5684, hsa-miR-335-5p, hsa-miR-374b-5p, hsa-miR-92a-3p, hsa-miR-30d-5p, hsa-miR-587,
hsa-miR-6764-5p, hsa-miR-6856-5p, hsa-miR-4731-5p, hsa-miR-192-5p, hsa-miR-548ae-3p, hsa-miR-4764-5p, hsa-miR-454-3p, hsa-miR-583, hsa-miR-22-3p, hsa-miR-6747-3p, hsa-miR-24-3p, hsa-miR-4430, hsa-miR-4661-3p, hsa-miR-548ah-3p, hsa-miR-6732-5p, hsa-miR-571, hsa-miR-7109-5p, hsa-miR-183-5p, hsa-miR-6894-5p, hsa-miR-1287-3p, hsa-miR-3154, hsa-miR-6770-3p, hsa-miR-34a-5p, hsa-miR-6842-5p, hsa-miR-451a,
hsa-miR-760, hsa-miR-1972, hsa-miR-3688-5p, hsa-miR-30a-5p, hsa-miR-6795-3p, hsa-miR-4313, hsa-miR-6842-3p, hsa-miR-330-5p, hsa-miR-455-3p, hsa-miR-2861, hsa-miR-4781-5p, hsa-miR-7110-5p, hsa-miR-96-5p, hsa-miR-4697-5p, hsa-miR-6883-5p, hsa-miR-519d-3p, hsa-miR-5586-3p, hsa-miR-6792-3p, hsa-miR-26b-5p, hsa-miR-6889-5p, hsa-miR-3926, hsa-let-7g-5p, hsa-miR-922, hsa-miR-6840-3p, hsa-miR-525-5p,
hsa-miR-9-5p, hsa-miR-6089, hsa-miR-3142, hsa-miR-133a-3p, hsa-miR-30e-5p, hsa-miR-6758-5p, hsa-miR-106b-5p, hsa-miR-7106-5p, hsa-miR-4691-5p, hsa-miR-6768-5p, hsa-miR-4651, hsa-miR-19b-3p, hsa-miR-548aj-3p, hsa-miR-4749-5p, hsa-miR-6838-5p, hsa-miR-362-3p, hsa-miR-21-5p, hsa-miR-3165, hsa-miR-34c-5p, hsa-miR-221-3p, hsa-miR-6500-3p, hsa-miR-122-5p, hsa-miR-1289, hsa-miR-520a-5p, hsa-miR-630,
hsa-miR-20a-5p, hsa-miR-3690, hsa-miR-3150b-3p, hsa-miR-138-5p, hsa-miR-6749-3p, hsa-miR-890, hsa-miR-1251-5p, hsa-miR-449b-3p, hsa-miR-6873-5p, hsa-miR-148b-3p, hsa-miR-3612, hsa-miR-544a, hsa-miR-4685-3p, hsa-miR-29a-3p, hsa-miR-6722-3p, hsa-miR-6753-5p, hsa-miR-4691-3p, hsa-miR-3659, hsa-miR-4436b-3p, hsa-miR-1275, hsa-miR-6733-5p, hsa-miR-548j-3p, hsa-miR-15b-5p, hsa-miR-4728-5p, hsa-miR-6770-5p,
hsa-miR-6766-5p, hsa-miR-6756-5p, hsa-miR-6777-5p, hsa-miR-6884-5p, hsa-miR-3940-3p, hsa-miR-1237-5p, hsa-miR-133b, hsa-miR-23b-3p, hsa-miR-4486, hsa-miR-6780a-5p, hsa-miR-371b-5p, hsa-miR-4706, hsa-miR-6752-5p, hsa-miR-181a-5p, hsa-miR-6791-5p, hsa-miR-6799-5p, hsa-miR-16-5p, hsa-miR-298, hsa-miR-3200-3p, hsa-miR-329-3p, hsa-miR-6858-5p, hsa-miR-3919, hsa-miR-6785-5p, hsa-miR-4709-3p, hsa-miR-4443,
hsa-miR-4784, hsa-miR-3689b-3p, hsa-miR-4676-5p, hsa-miR-5582-3p, hsa-miR-497-5p, hsa-miR-373-5p, hsa-miR-1304-5p, hsa-miR-6838-3p, hsa-miR-4722-5p, hsa-miR-4510, hsa-miR-126-5p, hsa-miR-6841-3p, hsa-miR-4308, hsa-miR-670-3p, hsa-miR-15a-5p, hsa-miR-6779-5p, hsa-miR-1233-5p, hsa-miR-3132, hsa-miR-1915-5p, hsa-miR-372-5p, hsa-miR-29b-3p, hsa-miR-425-5p, hsa-miR-326, hsa-miR-3652, hsa-miR-575,
hsa-miR-4259, hsa-miR-4650-5p, hsa-let-7b-5p, hsa-miR-5787, hsa-miR-137-3p, hsa-miR-6131, hsa-miR-3175, hsa-miR-153-3p, hsa-miR-27a-3p, hsa-miR-6825-5p, hsa-miR-128-3p, hsa-miR-3152-3p, hsa-miR-3153, hsa-miR-4681, hsa-miR-4287, hsa-miR-3614-5p, hsa-miR-4467, hsa-miR-1238-3p, hsa-miR-30c-5p, hsa-miR-92b-3p, hsa-miR-6879-5p, hsa-miR-4451, hsa-miR-93-5p, hsa-miR-25-5p, hsa-miR-6778-5p,
hsa-miR-1286, hsa-miR-6858-3p, hsa-miR-3179, hsa-miR-8071, hsa-miR-133a-5p, hsa-miR-873-5p, hsa-miR-1207-5p, hsa-miR-4474-5p, hsa-miR-7152-3p, hsa-miR-1228-3p, hsa-miR-4722-3p, hsa-miR-4539, hsa-miR-491-5p, hsa-miR-3678-3p, hsa-miR-23a-3p, hsa-miR-4739, hsa-miR-608, hsa-miR-484, hsa-miR-18a-3p, hsa-miR-363-5p, hsa-miR-6127, hsa-miR-6745, hsa-miR-199a-5p, hsa-miR-3120-3p, hsa-miR-7855-5p,
hsa-miR-34b-3p, hsa-miR-1249-5p, hsa-miR-548aq-3p, hsa-miR-6880-5p, hsa-miR-877-3p, hsa-miR-6765-3p, hsa-miR-486-5p, hsa-miR-3619-3p, hsa-miR-1265, hsa-miR-211-5p, hsa-miR-203a-3p, hsa-miR-204-5p, hsa-miR-545-3p, hsa-miR-4665-5p, hsa-miR-20b-5p, hsa-miR-485-5p, hsa-miR-6891-3p, hsa-miR-4756-5p, hsa-miR-1228-5p, hsa-miR-6846-5p, hsa-miR-4711-5p, hsa-miR-4292, hsa-miR-1-5p, hsa-miR-4685-5p, hsa-miR-6826-3p,
hsa-miR-6069, hsa-miR-3191-5p, hsa-miR-6873-3p, hsa-miR-4763-3p, hsa-miR-2467-3p, hsa-miR-4468, hsa-miR-4726-3p, hsa-miR-6739-5p, hsa-miR-6817-3p, hsa-miR-4505, hsa-miR-6072, hsa-miR-6824-3p, hsa-miR-6133, hsa-miR-1913, hsa-miR-6751-5p, hsa-miR-7843-5p, hsa-miR-506-3p, hsa-miR-5701, hsa-miR-218-5p, hsa-miR-3605-5p, hsa-miR-1976, hsa-miR-184, hsa-miR-8085, hsa-miR-6764-3p, hsa-miR-7854-3p,
hsa-miR-1273h-5p, hsa-miR-149-3p, hsa-miR-6130, hsa-miR-30c-2-3p, hsa-miR-548x-3p, hsa-miR-197-5p, hsa-miR-1915-3p, hsa-miR-6727-3p, hsa-miR-497-3p, hsa-miR-30b-3p, hsa-miR-4254, hsa-miR-195-5p, hsa-miR-4779, hsa-miR-548c-3p, hsa-miR-3689c, hsa-miR-125b-5p, hsa-miR-4632-5p, hsa-miR-4689, hsa-miR-410-3p, hsa-miR-650, hsa-miR-6081, hsa-miR-6731-5p, hsa-miR-128-1-5p, hsa-let-7a-2-3p, hsa-miR-489-3p,
hsa-miR-215-5p, hsa-miR-6129, hsa-miR-124-3p, hsa-miR-101-5p, hsa-miR-6803-5p, hsa-miR-502-5p, hsa-miR-371a-5p, hsa-miR-100-3p, hsa-miR-1321, hsa-miR-4804-5p, hsa-miR-548am-3p, hsa-miR-6837-5p, hsa-miR-6887-3p, hsa-miR-182-5p
